Rupicapra rupicapra: curated Gene Ontology annotations
Source: UniProt-GOA
Evidence codes: ISS sequence or structural similarity

copper ion binding (molecular function, GO:0005507)
- PRNP (Major prion protein): enables, ISS

Golgi apparatus (cellular component, GO:0005794)
- PRNP: located in, ISS

membrane raft (cellular component, GO:0045121)
- PRNP: colocalizes with, ISS

mitochondrial inner membrane (cellular component, GO:0005743)
- MT-CYB (Cytochrome b): located in, ISS

plasma membrane (cellular component, GO:0005886)
- PRNP: located in, ISS
